# glycine catabolic process

Organism: Candidozyma auris
Source: Gene Ontology annotations
Aspect: biological process
Evidence codes: IEA electronic annotation

The chemical reactions and pathways resulting in the breakdown of glycine.

Genes annotated directly: acts upstream of or within, IEA (5):
CJI97_000484, B9J08_001073, CJI97_001533, B9J08_003609, CJI97_003682

Further genes annotated to more specific terms (1):
- B9J08_000484

Identifier: GO:0006546
Synonyms: glycine breakdown; glycine catabolism; glycine degradation
Parent terms: is a glycine metabolic process; is a amino acid catabolic process; is a proteinogenic amino acid catabolic process
Child terms with annotated genes: glycine decarboxylation via glycine cleavage system (2)
